dGTP binding
Gallus gallus, Gene Ontology annotations

Binding to dGTP, deoxyguanosine triphosphate.

Identifier: GO:0032567
Parent terms: is a guanyl deoxyribonucleotide binding; is a anion binding
Aspect: molecular function
Evidence codes: ISS sequence or structural similarity

Genes annotated directly (1):
- SAMHD1 (SAM and HD domain containing deoxynucleoside triphosphate triphosphohydrolase 1): enables, ISS
